# proteasome regulatory particle assembly

Organism: Mus musculus
Source: Gene Ontology annotations
Aspect: biological process
Evidence codes: IBA biological aspect of ancestor; IEA electronic annotation; ISO sequence orthology; ISS sequence or structural similarity

The aggregation, arrangement and bonding together of a mature, active proteasome regulatory particle complex.

Genes annotated directly (3):
- Psmd5 (proteasome (prosome, macropain) 26S subunit, non-ATPase, 5): involved in, IEA; ISO
- Psmd10 (proteasome (prosome, macropain) 26S subunit, non-ATPase, 10): involved in, ISS; IEA; ISO
- Psmd9 (proteasome (prosome, macropain) 26S subunit, non-ATPase, 9): involved in, IEA; ISS; IBA; ISO

Identifier: GO:0070682
Synonyms: proteasome regulatory complex assembly
Parent terms: is a proteasome assembly
